EF3/4
Caenorhabditis elegans, WormBase anatomy annotations

Male specific neuron, large cell body in preanal ganglion, synaptic inputs from ray neurons.

Identifier: WBbt:0004801
Parent terms: is a EF neuron

Genes expressed here (1):
- kal-1 (WAP-type 'four-disulfide core): uncertain, WBPaper00005138
